Organism: Homo sapiens
Source: CellMarker 2.0
Tissue: Stomach
Condition: normal

Marker genes (1):
- CD44 (CD44 molecule (IN blood group)): experiment (PMID 19415765, 28053963)

Cell type: Cancer stem cell, Stomach
Papers: Identification of gastric cancer stem cells using the cell surface marker CD44. Stem cells (Dayton, Ohio) 2009 (PMID 19415765) | Expression of Leucine-rich Repeat-containing G-protein Coupled Receptor 5 and CD44: Potential Implications for Gastric Cancer Stem Cell Marker. Journal of cancer prevention 2017 (PMID 28053963)
